microRNA set: GABAergic neuron differentiation (GO:0097154)
Species: Mus musculus
Database: miEAA, GO Annotations indirect mature

microRNAs (18):
- mmu-miR-1192
- mmu-miR-124-3p
- mmu-miR-1264-3p
- mmu-miR-136-5p
- mmu-miR-26a-5p
- mmu-miR-3065-5p
- mmu-miR-30a-5p
- mmu-miR-377-3p
- mmu-miR-3971
- mmu-miR-466f-3p
- mmu-miR-466q
- mmu-miR-467f
- mmu-miR-495-3p
- mmu-miR-503-5p
- mmu-miR-5046
- mmu-miR-5110
- mmu-miR-669c-3p
- mmu-miR-672-3p
